Gene list: ER to Golgi Anterograde Transport
Species: Homo sapiens
Database: Harmonizome dataset Reactome Pathways 2024
Link: https://reactome.org/PathwayBrowser/#/R-HSA-199977
Set type: pathway
Association: protein-pathway associations from curated pathways
Measurement: association by literature curation

Genes (155):
ACTR10, ACTR1A, ANK1, ANK2, ANK3, ANKRD28, ARCN1, AREG, ARF1, ARF3, ARF4, ARF5, ARFGAP1, ARFGAP2, ARFGAP3, BET1, BET1L, CAPZA1, CAPZA2, CAPZA3, CAPZB, CD55, CD59, CNIH1, CNIH2,
CNIH3, COG1, COG2, COG3, COG4, COG5, COG6, COG7, COG8, COL7A1, COPA, COPB1, COPB2, COPE, COPG1, COPG2, COPZ1, COPZ2, CSNK1D, CTSC, CTSZ, DCTN1, DCTN2, DCTN3, DCTN4,
DCTN5, DCTN6, DYNC1H1, DYNC1I1, DYNC1I2, DYNC1LI1, DYNC1LI2, DYNLL1, DYNLL2, F5, F8, FOLR1, GBF1, GOLGA2, GOLGB1, GORASP1, GOSR1, GOSR2, GRIA1, INS, KDELR1, KDELR2, KDELR3, LMAN1, LMAN1L,
LMAN2, LMAN2L, MCFD2, MIA2, MIA3, NAPA, NAPB, NAPG, NSF, PPP6C, PPP6R1, PPP6R3, PREB, RAB1A, RAB1B, SAR1B, SCFD1, SEC13, SEC16A, SEC16B, SEC22A, SEC22B, SEC22C, SEC23A, SEC23IP,
SEC24A, SEC24B, SEC24C, SEC24D, SEC31A, SEC31B, SERPINA1, SPTA1, SPTAN1, SPTB, SPTBN1, SPTBN2, SPTBN4, SPTBN5, STX17, STX5, TBC1D20, TFG, TGFA, TMED10, TMED2, TMED3, TMED7, TMED9, TMEM115,
TRAPPC1, TRAPPC10, TRAPPC2, TRAPPC2L, TRAPPC3, TRAPPC4, TRAPPC5, TRAPPC6A, TRAPPC6B, TRAPPC9, TUBA1A, TUBA1B, TUBA1C, TUBA3C, TUBA3E, TUBA4A, TUBA4B, TUBA8, TUBAL3, TUBB1, TUBB2A, TUBB2B, TUBB3, TUBB4A, TUBB4B,
TUBB6, TUBB8, TUBB8B, USO1, YKT6
